Gene set: GOBP_REGULATION_OF_T_CELL_RECEPTOR_SIGNALING_PATHWAY
Species: Homo sapiens
Database: MSigDB 2026.2.Hs, GO biological process
Description: regulation of T cell receptor signaling pathway
Exact source: GO:0050856

Members (55):
BCL10, BTRC, CARD11, CBL, CBLB, CCR7, CD160, CD226, CD274, CD28, CD300A, CD80, CD81, CD86, CEACAM1, CSK, CTLA4, DGKZ, DUSP22, DUSP3, EZR, FGL1, FYN, GBP1, IKBKG,
ITPRIPL1, KCNN4, LAG3, LAPTM5, LCK, LGALS3, LILRB4, NCK1, NECTIN2, PDCD1, PDCD1LG2, PHPT1, PRKD2, PRNP, PTPN11, PTPN2, PTPN22, PTPRC, PTPRJ, PVRIG, RAB29, RC3H1, SH2D1A, SLA2, TAOK3,
TESPA1, THY1, TRAT1, UBASH3A, UBR2
